# comma-shaped body

Organism: Mus musculus
Source: Alliance of Genome Resources curated wild-type expression
Aspect: anatomical structure

Genes expressed here (168):
- 9230104K21Rik: (TS23, RNA in situ)
- Abr: (TS26, RNA in situ)
- Adgra3: (TS26, RNA in situ)
- Aktip: (TS26, RNA in situ)
- Aldh1a2: (TS26, RNA in situ)
- Aldh7a1: (TS26, RNA in situ)
- Aldh9a1: (TS26, RNA in situ)
- Amer1: (TS22, RNA in situ) PMID:20503382
- Amer2: (TS22, RNA in situ) PMID:20503382
- Amph: (TS26, RNA in situ)
- Ano1: (TS23, RNA in situ)
- Anp32b (acidic nuclear phosphoprotein 32 family member B): (TS26, RNA in situ)
- Arf6: (TS23, RNA in situ) PMID:21069828
- Arhgdia: (TS21, immunohistochemistry) PMID:26726844
- Bach2: (TS23, RNA in situ)
- Bach2os: (TS23, RNA in situ)
- Baz2a: (TS23, RNA in situ)
- Bicc1: (TS20, immunohistochemistry) PMID:24594709
- Bmp2: (TS23, RNA in situ); (TS22, RNA in situ) PMID:11084657; 1 more
- Bmp4: (TS21, RNA in situ) PMID:9056639
- Bmp7: (TS20, RNA in situ) PMID:7605753; (TS21, knock-in reporter) PMID:17943079; 3 more
- C130073F10Rik (RIKEN cDNA C130073F10 gene): (TS26, RNA in situ)
- C1qbp: (TS23, RNA in situ)
- Cadm1: (TS26, RNA in situ)
- Casp4: (TS23, RNA in situ)
- Cbln4 (cerebellin 4 precursor protein): (TS23, RNA in situ)
- Ccdc86 (coiled-coil domain containing 86): (TS23, RNA in situ)
- Ccnd1: (TS23, RNA in situ)
- Cd2ap: (TS25, immunohistochemistry) PMID:10913159
- Cdh1 (cadherin 1): (TS26, RNA in situ)
- Cdh4: (TS23, RNA in situ)
- Cdh6: (TS23, RNA in situ)
- Cecr2: (TS26, immunohistochemistry) PMID:33542446
- Chst2: (TS26, RNA in situ)
- Cldn6: (TS23, RNA in situ)
- Clu: (TS24, RNA in situ) PMID:8354695; (TS26, RNA in situ)
- Cpb2 (carboxypeptidase B2): (TS23, RNA in situ)
- Crim1: (TS25, RNA in situ) PMID:11084657; (TS22, RNA in situ) PMID:11084657
- Cyp1b1: (TS23, RNA in situ)
- Dach1: (TS24, immunohistochemistry) PMID:11543628
- Dag1: (TS22, RNA in situ) PMID:7790379; (TS26, RNA in situ) PMID:7790379
- Dkk1: (TS23, RNA in situ)
- Dll1 (delta like canonical Notch ligand 1): (TS21, knock-in reporter) PMID:10473134; (TS23, RNA in situ)
- Dnmt1: (TS23, RNA in situ) PMID:30518531
- Dpf3: (TS23, RNA in situ)
- Dstyk: (TS23, immunohistochemistry) PMID:23862974
- Dusp6: (TS23, RNA in situ)
- Dzip1: (TS23, RNA in situ)
- Edaradd (EDAR associated via death domain): (TS23, RNA in situ)
- Efnb2: (TS22, knock-in reporter) PMID:11729236; (TS27, knock-in reporter) PMID:11729236
- Egr1: (TS23, RNA in situ)
- Elavl1: (TS23, RNA in situ)
- Emcn: (TS26, RNA in situ) PMID:16498405
- Emx2: (TS23, RNA in situ)
- Esrra: (TS23, RNA in situ)
- Etv4: (TS23, RNA in situ)
- Extl3: (TS26, RNA in situ)
- Fgfr1: (TS26, RNA in situ)
- Fhod1: (TS26, RNA in situ)
- Fjx1: (TS25, RNA in situ) PMID:16145673; (TS22, RNA in situ) PMID:16145673
- Fosl2: (TS23, RNA in situ) PMID:7700631; (TS23, immunohistochemistry) PMID:7700631
- Foxc2: (TS26, RNA in situ) PMID:16498405
- Frs2: (TS22, RNA in situ) PMID:15094036
- Frs3: (TS22, RNA in situ) PMID:15094036
- Gart: (TS26, RNA in situ)
- Gas5: (TS26, RNA in situ)
- Gata3: (TS23, immunohistochemistry); (TS27, immunohistochemistry)
- Gclc: (TS26, RNA in situ)
- Gja1: (TS23, RNA in situ)
- Glis1: (TS21, RNA in situ) PMID:12385751
- Gm3134: (TS23, RNA in situ)
- Got2: (TS26, RNA in situ)
- Gpc1: (TS21, immunohistochemistry) PMID:9438425
- Gpc3: (TS23, RNA in situ)
- Gpr176: (TS23, RNA in situ)
- Greb1: (TS23, RNA in situ)
- Gsdmd: (TS20, RNA in situ) PMID:10322635; (TS22, RNA in situ) PMID:10322635; 1 more
- Gsr: (TS26, RNA in situ)
- Gss: (TS26, RNA in situ)
- Hey1: (TS23, RNA in situ) PMID:10403790; (TS26, RNA in situ)
- Heyl: (TS23, RNA in situ)
- Hnf1b: (TS25, RNA in situ) PMID:1685890; (TS21, knock-in reporter) PMID:10518496; 1 more
- Hnf4a: (TS22, immunohistochemistry) PMID:18803630; (TS24, immunohistochemistry) PMID:18803630
- Hoxa10: (TS23, RNA in situ)
- Id1: (TS23, RNA in situ)
- Id2: (TS23, RNA in situ)
- Id3: (TS23, RNA in situ)
- Igsf5: (TS26, RNA in situ)
- Irx3: (TS26, RNA in situ) PMID:17875669
- Jag1: (TS23, RNA in situ)
- Kdr: (TS22, knock-in reporter) PMID:11729236
- Khsrp: (TS23, RNA in situ)
- Kif5c: (TS21, RNA in situ)
- Lama1 (laminin, alpha 1): (TS26, RNA in situ); (TS23, RNA in situ); 1 more
- Ldha: (TS26, RNA in situ)
- Lef1: (TS23, immunohistochemistry) PMID:29449451; (TS27, immunohistochemistry) PMID:29449451
- Lgr4: (TS24, RNA in situ) PMID:21523854
- Lhx1: (TS26, RNA in situ); (TS21, immunohistochemistry) PMID:21167960; 2 more
- Lig1: (TS26, RNA in situ)
- Limk1: (TS26, immunohistochemistry) PMID:21167960
- Lrrk2: (TS24, RNA in situ) PMID:20403420
- Ltbp1: (TS23, RNA in situ)
- Macroh2a1 (macroH2A.1 histone): (TS26, RNA in situ)
- Map3k7: (TS26, RNA in situ)
- Mdk (midkine): (TS26, RNA in situ)
- Mdm2: (TS22, immunohistochemistry) PMID:24440154
- Mif: (TS26, RNA in situ)
- Mir9-2hg: (TS23, RNA in situ)
- Mxi1: (TS23, RNA in situ)
- Ncam1: (TS23, immunohistochemistry) PMID:23201013; (TS23, immunohistochemistry) PMID:3048972; 2 more
- Nectin2: (TS26, immunohistochemistry) PMID:19116242
- Nedd4: (TS22, RNA in situ) PMID:22768111; (TS22, immunohistochemistry) PMID:22768111
- Nek1: (TS23, immunohistochemistry) PMID:25030234
- Niban1: (TS23, RNA in situ)
- Notch1: (TS22, immunohistochemistry) PMID:17685488
- Npnt: (TS21, immunohistochemistry) PMID:11470831; (TS24, RNA in situ) PMID:11546798
- Npy: (TS23, RNA in situ)
- Nuak1: (TS26, RNA in situ)
- Osr2: (TS23, RNA in situ)
- Papss2 (3'-phosphoadenosine 5'-phosphosulfate synthase 2): (TS23, RNA in situ)
- Pax2 (paired box 2): (TS22, immunohistochemistry) PMID:1311084; (TS22, RNA in situ) PMID:7990960; 3 more
- Pax8: (TS23, RNA in situ); (TS22, RNA in situ) PMID:7990960; 1 more
- Pcdh19 (protocadherin 19): (TS26, RNA in situ) PMID:16682261
- Pcsk9: (TS23, RNA in situ)
- Pdha1: (TS26, RNA in situ)
- Pou3f3: (TS23, RNA in situ)
- Prnp: (TS23, RNA in situ)
- Ptch1: (TS27, RNA in situ)
- Ptn (pleiotrophin): (TS23, RNA in situ)
- Ptpro: (TS23, RNA in situ)
- Rac1: (TS21, immunohistochemistry) PMID:26726844
- Rassf2: (TS23, RNA in situ)
- Rcc1: (TS26, RNA in situ)
- Rem1 (rad and gem related GTP binding protein 1): (TS23, RNA in situ)
- Rian: (TS23, RNA in situ) PMID:21855964
- Robo1: (TS25, RNA in situ) PMID:10842075; (TS21, RNA in situ) PMID:10842075
- Rtbdn: (TS26, RNA in situ)
- Sall1: (TS23, RNA in situ)
- Sdc1 (syndecan 1): (TS23, RNA in situ) PMID:1644217
- Sdhd: (TS26, RNA in situ)
- Sema4d: (TS23, RNA in situ) PMID:18799546
- Sema5a: (TS23, RNA in situ)
- Sfrp2: (TS20, RNA in situ) PMID:9739103; (TS23, RNA in situ) PMID:9739103; 2 more
- Sim1: (TS26, RNA in situ)
- Six2: (TS27, immunohistochemistry); (TS23, immunohistochemistry); 1 more
- Slc32a1: (TS23, RNA in situ)
- Slc35a3: (TS26, RNA in situ)
- Slit2: (TS21, RNA in situ) PMID:10842075
- Smad1: (TS21, RNA in situ) PMID:9566949; (TS23, RNA in situ) PMID:9566949
- Smad2: (TS23, RNA in situ) PMID:9566949; (TS21, RNA in situ) PMID:9566949
- Sncaip: (TS23, RNA in situ)
- Sox11: (TS21, RNA in situ) PMID:9337129; (TS26, RNA in situ) PMID:23559562
- Sox9: (TS23, immunohistochemistry); (TS27, immunohistochemistry)
- Sparc: (TS23, RNA in situ)
- Stard4: (TS23, RNA in situ)
- Sult1d1: (TS23, RNA in situ)
- Svopl: (TS23, RNA in situ)
- Tcf21: (TS23, RNA in situ)
- Tes: (TS23, RNA in situ)
- Tfap2b: (TS23, RNA in situ)
- Tmem100: (TS23, RNA in situ)
- Tsc22d1: (TS26, RNA in situ)
- Vangl2: (TS24, immunohistochemistry) PMID:20534871
- Vcan: (TS23, RNA in situ)
- Wnt4: (TS23, RNA in situ); (TS23, RNA in situ) PMID:17452023; 4 more
- Wscd1: (TS26, RNA in situ)
- Wt1: (TS26, immunohistochemistry) PMID:21167960; (TS25, immunohistochemistry) PMID:11084657; 9 more
- Ywhaq: (TS23, RNA in situ)

Identifier: EMAPA:27681
Parent terms: part of metanephros; part of renal cortex; part of early nephron; part of early tubule
Child terms with annotated genes: upper limb of comma-shaped body (35); lower limb of comma-shaped body (21); renal connecting segment of comma-shaped body (13)
